# Post-chaperonin tubulin folding pathway

Organism: Homo sapiens
Source: Harmonizome dataset Reactome Pathways 2024
Set type: pathway
Association: protein-pathway associations from curated pathways
Measurement: association by literature curation

Completion of folding of alpha- and beta-tubulin; takes place subsequent to chaperonin-mediated partial folding; mediated by a complex of folding cofactors. (Gene Ontology, GO_0007023)

Genes (22):
- ARL2 (ARF like GTPase 2)
- TBCA (tubulin folding cofactor A)
- TBCB (tubulin folding cofactor B)
- TBCC (tubulin folding cofactor C)
- TBCD (tubulin folding cofactor D)
- TBCE (tubulin folding cofactor E)
- TUBA1A (tubulin alpha 1a)
- TUBA1B (tubulin alpha 1b)
- TUBA1C (tubulin alpha 1c)
- TUBA3C (tubulin alpha 3c)
- TUBA3E (tubulin alpha 3e)
- TUBA4A (tubulin alpha 4a)
- TUBA4B (tubulin alpha 4b)
- TUBA8 (tubulin alpha 8)
- TUBAL3 (tubulin alpha like 3)
- TUBB1 (tubulin beta 1 class VI)
- TUBB2A (tubulin beta 2A class IIa)
- TUBB2B (tubulin beta 2B class IIb)
- TUBB3 (tubulin beta 3 class III)
- TUBB4A (tubulin beta 4A class IVa)
- TUBB4B (tubulin beta 4B class IVb)
- TUBB6 (tubulin beta 6 class V)

Link: https://reactome.org/PathwayBrowser/#/R-HSA-389977
